Structure: ABalapaapap
Species: Caenorhabditis elegans
Database: Alliance of Genome Resources curated wild-type expression
Description: embryonic cell
Identifier: WBbt:0006738
Parent terms: is a apoptotic cell; is a embryonic cell

Genes expressed here (2):
- egl-18 (Putative transcription factor egl-18): (Nematoda Life Stage, in situ reporter) PMID:11532911
- elt-6 (Transcription factor elt-6): (Nematoda Life Stage, in situ reporter) PMID:11532911
